GRANTA519
Homo sapiens, Harmonizome dataset CCLE Cell Line Gene Expression Profiles

disease: lymphoma, B cell (Cell Line Ontology, CLO_0003561)

Set type: cell line
Association: gene-cell line associations by differential expression of gene across cell lines
Measurement: gene expression by microarray

High expression (493):
CRYBA4, PRR18, SAMD10, LOC400958, RHBDD1, LILRA4, BTNL9, DUSP22, INTS11, RAB3GAP1, SPIN3, METTL8, GGA1, RNGTT, IGLV4-60, P2RY10, SLC39A9, LINC00494, LOC283693, LOC100507006, VPS4B, TMX3, TENT2, HCG26, IGHM,
TLK1, UST, BCL2, SPIC, ASMT, USPL1, CASP12, TMPRSS3, LOC286367, RTTN, CCL4, PMAIP1, C20orf204, SHOC2, GCSAM, CYLD, XIST, MS4A1, BIRC6, GPR183, ABCA6, LY75, PHYHD1, ZNF805, BLK,
PHC3, ADPRH, BNIP2, SPG11, ZNF275, DCAF17, ZFAT, GEN1, LMAN1, SNX25, TEC, F13A1, TXLNB, CNTNAP4, SART3, FCRL5, SMC6, TXNDC11, PLVAP, SLU7, ABCB9, SEPTIN7, HLA-F, LOC100128554, TIFA,
DDX18, PEBP4, CR2, DNHD1, BTAF1, FCER2, LOC148413, NUDT9P1, PRPF6, BLNK, SETX, CASP1, PPP2R5C, RILPL2, CHD2, MFN1, LAX1, CCL22, IGHD, MIR600HG, LOC100507599, TUT1, NFKBIE, KLK1, EIF2S3,
MS4A14, KLHL28, DRAM2, ATG4C, AQR, CFAP97, PDCD4, NUB1, LOC100507283, SELL, CD27, DHPS, CXCL9, MS4A7, PAOX, THAP2, PNOC, MIR155HG, ARHGAP17, HLA-DPA1, ZNF227, THAP9, HLA-DQA1, ALPK1, NIPSNAP3B,
NFKBID, BOD1L1, TLR7, DPPA4, SNN, ZMAT1, NT5DC1, ATXN1, XPNPEP3, ZNF485, KCNQ5, GPR18, PHACTR1, TSIX, PLEK, SNRNP200, AKAP17A, RABEP2, TRMT112, AREL1, TLR10, MYH11, SHISA8, NOTCH4, EVI2B,
NARS1, TUBGCP6, TRAPPC10, TUG1, OGT, FBXO43, DNMBP, P2RY12, RSL24D1, ORC3, SPATA16, NIN, TATDN3, MAP3K5, CES5A, POU2AF1, HIVEP1, RIC1, GCN1, TBC1D1, ST6GAL1, ZBTB49, TULP2, DDX23, CC2D2B,
GDF9, ZCCHC8, PROSER1, PIH1D1, DNASE1L3, SGCA, IL12B, LCE1B, FNDC3A, CR1, NIPA2, POU2F1, BAG5, SPP2, LOC643733, OGA, GVINP1, GUCY1B1, WARS1, GPER1, CYP2R1, BBIP1, IQCB1, SAMSN1, CD40,
SNRPD2, DNAH1, LOC100129034, KLK15, CARS1, TFEB, FMO4, FOXR2, TLR8, MIR29C, C2orf81, SOX18, ZBTB5, ITIH1, DNAJC14, PPM1A, MPEG1, CCR9, SRP54, NEK8, ANGEL2, ARID1B, ENTPD1, DENND4A, ZC3H7A,
BTN3A3, UVSSA, CLEC4A, RELCH, ADA2, CCNL2, PCGF5, NFKB2, HLA-DOB, LRRK1, PRPF3, ZNF506, NEK9, DDX21, BTLA, WDR89, RHOBTB2, PIK3CA, CREBRF, SLC10A2, SHMT2, TRIM69, LINC00158, EBI3, LINC00173,
PILRA, EIF2A, DUSP2, WDR33, EWSR1, HLA-DRA, APBA3, METTL18, EIF3D, HVCN1, DDB2, HCP5, HLA-DQB1, TXNL1, RFX3, IGKV1D-8, CNR1, GRIK1-AS2, KTI12, PRTG, GNG7, BTN3A2, SEL1L, THG1L, SGPP1,
SERPINB10, RNF44, NFKB1, MC4R, ZNF318, LOC283070, TLR6, HUWE1, CRLF3, CNPY1, IGLL3P, LIG4, CGGBP1, ABI1, LOC284837, ANP32B, SFT2D1, MOB2, SNX29, FCMR, ZPBP, CCDC110, TNFRSF4, DENND6B, DDX50,
NUDCD3, PRKX, SLC25A6, NSMCE3, RUBCN, LNPEP, GPR34, CCDC28A, MIA2, PDCD11, RPF2, RGSL1, SEC24C, ZFP69B, SWAP70, SNX11, CIRSR, GPR146, WDR41, CXCL10, PIK3C3, PIGR, POLH, TMEM258, CPNE5,
SLAMF1, SCLT1, RELB, GUSBP11, VN1R1, CD180, LOC100505797, MARS1, GANC, ATM, CLECL1, ZNF263, POLK, MAP3K4, DERL3, SLC35E2A, ZNF830, ZDBF2, NOC2L, MPC1, TBXT, COG3, BCL2A1, IGKV4-1, MGC15705,
BTN3A1, CCR6, CARNS1, DHX8, PKHD1L1, PPFIBP2, SLC9B1, TRIM52, TM6SF1, EME1, CNOT4, CNTRL, PRDM15, CBX7, UBXN4, CCL25, C14orf93, SLC30A6, PATL2, SLC6A16, STX4, IL21R, NSUN6, TBX19, ADARB2-AS1,
IGLV4-3, PHLPP1, CCR7, BFSP2, CFAP221, CD22, BARD1, CD226, CTSS, MARF1, CREB3L2, PARP15, FCRL3, HCG22, HLA-DRB1, TAF1, LAMP3, TREH, ZCCHC7, ADARB2, IRF4, LIN54, CD79A, TMEM243, EPM2A,
GARS1, ABCB4, CETP, LOC100506725, TNFAIP3, IL3RA, PRORSD1P, RAD17, ZNF585B, RC3H1, ZSCAN9, HIVEP2, TSC1, NADK, MSR1, NETO1, TBC1D15, AKAP13, LOC100506457, HLA-DOA, CCDC39, GORAB, POGK, KDSR, ZNF202,
PEX12, TNFRSF10A-DT, HLA-E, UBXN1, GEMIN8, CPAP, PDE6G, OTP, ERMN, LOC100289495, PIEZO2, CD80, NUDT21, ANKZF1, PMFBP1, PGBD4, TET3, TSG101, HLA-DPB1, GOLGA3, LAMP5, NOC3L, ALOX5AP, XKR6, GOLGA2P5,
RASGRP3, TNFRSF13C, CCDC163, REL, TAS2R50, BCKDHA, HLA-C, LILRB4, SLC25A4, MON1B, FADS3, AURKAIP1, ISL2, MOB3A, COMMD10, PMCH, PLAC8, RAPGEF2, SH3TC1, CD300A, BRCA2, COL9A2, MAN2B1, ZSCAN12, ST6GALNAC4,
CLEC2D, STK4, TAF7L, MRPL20, SEC62, UTP23, PELI1, CXorf65, MIEF1, KIF26B, C6orf120, ZBTB6, TMEM154, LOC100507616, LOC100130458, HMCES, F9, DIS3

Low expression (243):
ACOX1, ITSN1, NSFL1C, TACO1, TSEN54, SERAC1, TOM1L2, REXO2, NDRG3, PLEKHA5, CCDC43, MRPS7, ZCCHC14, SUPT3H, ANO10, GIPC1, ABHD5, DHRS1, TPMT, SIGMAR1, VAMP3, GDE1, MFN2, JPT1, ICMT,
B4GALT3, ASPH, GPATCH3, CCDC47, ANKMY2, DUSP12, MCMDC2, USP53, AP5S1, EXOC7, SCN3A, PRPSAP1, CST5, NCKIPSD, ANKRD13B, PPP4R1, ETV7, ABCD3, MORN2, LOC375196, ALS2, RFK, OSBPL1A, RAB23, TYRO3,
PLCB3, WDFY3, PLEKHG5, SUMF1, CDKL2, ATPAF2, NUP85, PINK1, BZW2, FDX2, CLCA3P, ZNF436, PIGK, TTC8, EMC3, NDUFS2, DZIP1L, TOB1, GALK1, CKLF, CENPB, ZNF385B, SMIM13, TEX2, SPNS1,
TCIM, RNF24, RNFT1, UQCRC1, TSC22D1, PGAP1, CDK5RAP1, METTL23, USP40, YARS2, TRIM63, CTNNB1, EMC1, SLC35A3, LTC4S, TOMM40L, CDS2, KLHL21, KPNA6, MAGEC3, IGF2BP2, RDH10, ANKRD1, ENO1, PRKAR2A,
PRPS1L1, TTTY5, DDRGK1, SEMA3E, KRTAP5-9, PSMB6, TSKU, TPM1, KCTD1, ABCC5, DUSP14, LSM4, C14orf119, PDRG1, DEXI, ZBTB45, UAP1, SLC11A2, MICALL2, ATP13A2, KLHL9, PLBD2, POFUT1, TTL, GLMN,
HYAL3, IQUB, AKIP1, FAM47B, TXNRD3, TM6SF2, MAP3K6, FLNC, FOXO3, PLPPR2, ZNF662, MAGI3, PTK2, ARHGAP5, PSMB5, ADISSP, MOSPD3, COMMD7, TXNDC17, ZNF326, SNF8, RNF11, DYNC2H1, ATP6V1G1, IRX4,
UGGT2, OTUB2, SMG6, FAM110D, KIF3B, POMGNT2, MPV17L2, DUSP3, ERVW-1, NDUFS8, PHC2, AGTRAP, ODR4, PUM1, TM9SF1, BICC1, LOC100133039, CYB5R1, PKN2, TMEM204, EXOSC10, ZNF366, SH3GLB1, STYXL2, TMEM213,
SAMD15, ACVR1, KPNA3, ARHGAP27P1, LPCAT3, DRAXIN, GABRA6, PEX19, RUSC1, BHLHE23, BBOF1, BOLA3, TSPAN13, EPHX1, LEPROT, DSTN, EMC6, GPD1L, KLHL26, TMEM184B, FKBP10, SNHG28, ZNF584, NSF, PCYOX1,
TUBA1C, RNF167, DUSP7, PSMD2, NOTCH2, MSH4, ABHD16A, VGLL4, MTOR, SFXN3, PHB1, WNT3, RBKS, ATRN, JAK1, CYB5D2, TNS2, THAP3, ABHD12B, VSIG10, WDR47, GABARAPL1, LOC100507353, STRIP2, KIAA2013,
UBE2Z, CEP104, SWI5, OXSM, IGFBP1, PRB3, S100A16, HDAC9, TRAK2, ISLR2, ATP8B5P, IFTAP, SH3BGRL3, ZDHHC3, NHSL3, LRRC42, NLRP3, GARIN5A
